# PMC3858414-NIHMS492171-supplement-1.pdf-39-ZNF304 ZNF304

Organism: Homo sapiens
Source: Enrichr library Rummagene transcription factors
Set type: gene sets mined from supplementary tables of open-access papers
Resource: https://rummagene.com/

Genes (36):
XRCC1, ABTB2, SDC2, FZD7, INPP5A, GSN, TRPV6, L1CAM, MFAP3L, HAUS7, ERBB3, AGPAT1, DBN1, DDR1, CTNND1, ECI1, IL1R2, NOTCH3, TPSAB1, NECTIN1, FAM117A, PKP2, PTPN21, IRS2, MAOA,
SGCA, GTF2IRD1, ARID1A, RASSF7, MZF1, NGDN, ALDH6A1, TPSB2, REPS1, TFPI, SYNGR1

Study: PMC3858414
